NEK8 (NIMA related kinase 8)
Homo sapiens, KEA3, PIPs library

Content: binding partners predicted by PIPs

Interacting proteins (14):
- ACTG1 (actin gamma 1)
- ARAF (A-Raf proto-oncogene, serine/threonine kinase)
- BRAF (B-Raf proto-oncogene, serine/threonine kinase)
- CHN2 (chimerin 2)
- NEK7 (NIMA related kinase 7)
- PRKCE (protein kinase C epsilon)
- RAF1 (Raf-1 proto-oncogene, serine/threonine kinase)
- SGK1 (serum/glucocorticoid regulated kinase 1)
- SGK2 (serum/glucocorticoid regulated kinase 2)
- SGK3 (serum/glucocorticoid regulated kinase family member 3)
- SMAD1 (SMAD family member 1)
- SMAD2 (SMAD family member 2)
- SMAD3 (SMAD family member 3)
- TGFB1 (transforming growth factor beta 1)
